Set: Persistent Tremor
Species: Homo sapiens
Database: Enrichr library DisGeNET
Set type: genes associated with a disease
Resource: https://www.disgenet.org

Genes (9):
ACHE, ADORA2A, ADRB2, ATP7A, CHRM4, CYP2D6, HTR1A, SCN8A, TRH
